Organism: Aspergillus nidulans FGSC A4
Source: Gene Ontology annotations
Aspect: cellular component
Evidence codes: IBA biological aspect of ancestor; IEA electronic annotation

Genes annotated directly (1):
- ANIA_08270 (uncharacterized protein): part of, IBA

Genes annotated directly: part of, IBA; IEA (5):
aspB, aspD, aspC, aspA, aspE

GO term: septin complex
A protein complex containing septins. Typically, these complexes contain multiple septins and are oligomeric.
Identifier: GO:0031105
Parent terms: is a protein-containing complex; part of cell cortex; part of septin cytoskeleton
